Organism: Homo sapiens
Source: Enrichr library Rare Diseases AutoRIF Gene Lists
Set type: genes associated with a disease
Resource: https://amp.pharm.mssm.edu/geneshot/

Genes (120):
AFP AGA AHR ARID1A ATM BAD BARD1 BCL2 BCR BID BIRC5 BLID BRAF BRCA1 BRCA2 BRIP1 CALB2 CCNE1 CD34 CD4 CD44 CD68 CDH1 CDK4 CDKN1A
CDKN1B CDKN2A CDR1 CDR2 CEACAM5 CHEK2 CIC CTNNB1 CXCL12 CXCR4 CYP19A1 DAB2 DAO DICER1 DROSHA EGF EGFR EPCAM ERBB2 EZH2 FAS FASN FOXJ1 FOXM1 GAL
GAN GPI H2AX HGS HLA-A HMGA2 IDS IGF1R KIT KRAS KRT5 KRT7 KY LAT LEF1 LUM MDM2 MIB1 MKI67 MLH1 MOK MOS MRE11 MSH2 MSH6
MTOR MUC1 MUC16 MYC NBN NF1 NMS NODAL OSCAR OVGP1 PALB2 PARP1 PAX2 PAX8 PCNA PDGFRB PGR PI3 PIK3CA PIP PMS2 POLE PTEN PTGS2 PTS
RAD51C RAD51D REN RHO SMAD2 SPINK1 SRC STAT3 STIL STMN1 TERT TGFB1 TLE5 TNF TP53 VEGFA WFDC2 WT1 YAP1 ZEB1

Gene list: Fallopian tube cancer
